Disease: APLASIA/HYPOPLASIA INVOLVING BONES OF THE LOWER LIMBS
Species: Homo sapiens
Database: Rat Genome Database disease ontology annotations
Identifier: DOID:9004999
Parent terms: is a bone development disease
Evidence codes: IAGP association of genotype and phenotype

Genes annotated directly (3):
- BMP4 (bone morphogenetic protein 4): IAGP from ClinVar PMID:25741868
- SIN3A (SIN3 transcription regulator family member A): IAGP from ClinVar
- TBX4 (T-box transcription factor 4): IAGP from ClinVar PMID:25741868
